Organism: Mus musculus
Source: miEAA, miRTarBase mature

microRNAs (2):
- mmu-miR-19b-3p
- mmu-miR-759

microRNA set: Fam126a
